Organism: Rattus norvegicus
Source: Gene Ontology annotations
Aspect: biological process
Evidence codes: IBA biological aspect of ancestor; IDA direct assay; IEA electronic annotation; IMP mutant phenotype; ISO sequence orthology; ISS sequence or structural similarity

Genes annotated directly (18):
- Isl1 (ISL LIM homeobox 1): involved in, IMP PMID:29678908
- Serpine1 (serpin family E member 1): involved in, IMP PMID:22659625
- Dspp (dentin sialophosphoprotein): acts upstream of or within, IDA PMID:23525114
- Cxcl12 (C-X-C motif chemokine ligand 12): acts upstream of or within, ISO | involved in, IEA
- Ccl2 (C-C motif chemokine ligand 2): involved in, ISO
- Ucn (urocortin): involved in, IDA PMID:16513211; IDA PMID:19460778
- Trpv2 (transient receptor potential cation channel, subfamily V, member 2): involved in, ISO
- Pdgfb (platelet derived growth factor subunit B): involved in, ISS; ISO
- Cask (calcium/calmodulin dependent serine protein kinase): acts upstream of or within, ISO
- Casr (calcium-sensing receptor): involved in, IMP PMID:22098336
- Atp2c2 (ATPase secretory pathway Ca2+ transporting 2): acts upstream of or within, ISO
- Trpv3 (transient receptor potential cation channel, subfamily V, member 3): involved in, IDA PMID:21726418
- Lgals3 (galectin 3): involved in, IBA; ISO
- Pdgfrb (platelet derived growth factor receptor beta): involved in, ISS; ISO
- Stc1 (stanniocalcin 1): involved in, IEA; ISO
- Crh (corticotropin releasing hormone): involved in, IDA PMID:16513211
- Gcg (glucagon): involved in, ISO
- Cxcr4 (C-X-C motif chemokine receptor 4): acts upstream of or within, ISO

Further genes annotated to more specific terms (7):
Adrb1, Adrb2, Agtr1a, Grm6, Ms4a1, P2rx1, P2rx5

GO term: positive regulation of calcium ion import
Any process that increases the rate, frequency, or extent of the directed movement of calcium ions into a cell or organelle.
Identifier: GO:0090280
Parent terms: is a positive regulation of calcium ion transport; is a regulation of calcium ion import
Regulates: positively regulates calcium ion import
Child terms with annotated genes: positive regulation of calcium ion import across plasma membrane (7)
